Organism: Heterocephalus glaber
Source: singleCellBase
Tissue: Spleen

Markers, PMID 31751331 (4):
Cd19, Cd22, Cd79a, Cd79b

Cell type: B cells, Spleen
Papers: Single-cell transcriptomics of the naked mole-rat reveals unexpected features of mammalian immunity
